DDX49 (Homo sapiens): relations recorded in curated interaction databases

DDX49 interacts with ABT1 (BioGRID) [PMID 33961781]; AKR7L (BioGRID) [PMID 33961781]; ANG (IntAct) [PMID 28777577]; APEX1 (BioGRID) [PMID 34079125]; APP (BioGRID) [PMID 21244100]; BRD7 (BioGRID) [PMID 30940648]; CALM1 (BioGRID) [PMID 33961781, 35271311]; CALM2 (BioGRID) [PMID 33961781, 35271311]; CALM3 (BioGRID) [PMID 33961781, 35271311]; CASP8 (IntAct) [PMID 34591642]; CENPA (BioGRID) [PMID 34079125]; CFTR (IntAct) [PMID 36012204]; CIT (BioGRID) [PMID 31586073]; CTCFL (BioGRID) [PMID 33961781]; DDRGK1 (BioGRID) [PMID 32807901]; DDX23 (BioGRID) [PMID 34079125]; ESR1 (IntAct/BioGRID) [PMID 31527615]; ESR2 (BioGRID) [PMID 29509190]; EVL (IntAct/BioGRID) [PMID 28514442, 33961781]; FEM1A (BioGRID) [PMID 33961781]; FMO2 (BioGRID) [PMID 22242598]; FOXA1 (BioGRID) [PMID 27926873]; H2BC10 (IntAct/BioGRID) [PMID 25281560, 34079125]; H2BC4 (IntAct/BioGRID) [PMID 25281560, 34079125]; H2BC6 (IntAct/BioGRID) [PMID 25281560, 34079125].
DDX49 interacts with H2BC7 (IntAct/BioGRID) [PMID 25281560, 34079125]; H2BC8 (IntAct/BioGRID) [PMID 25281560, 34079125]; HAP1 (IntAct/BioGRID) [PMID 16169070]; HNF4A (BIND) [PMID 14988562]; HNRNPA1 (BioGRID) [PMID 34079125]; JUN (IntAct) [PMID 25609649]; KIAA0408 (BioGRID) [PMID 33961781]; LMNB1 (BioGRID) [PMID 35271311]; LYN (BioGRID) [PMID 34079125]; MECOM (BioGRID) [PMID 30462309]; MIR1-2 (BioGRID) [PMID 28431233]; MIR138-2 (BioGRID) [PMID 28431233]; MIR140 (BioGRID) [PMID 28431233]; MIR15A (BioGRID) [PMID 28431233]; MIR199A1 (BioGRID) [PMID 28431233]; MIR214 (BioGRID) [PMID 28431233]; MYC (BioGRID) [PMID 29467282, 30415952]; NIFK (BioGRID) [PMID 34079125]; NOP56 (BioGRID) [PMID 34079125]; NSUN2 (BioGRID) [PMID 26344197]; NUDCD2 (BioGRID) [PMID 32665550]; OTX2 (BioGRID) [PMID 33961781]; PAGE1 (IntAct/BioGRID) [PMID 32296183, 33961781]; PARP1 (BioGRID) [PMID 34079125]; PLEKHA4 (BioGRID) [PMID 31091453].
DDX49 interacts with PNO1 (BioGRID) [PMID 22939629]; POLR1G (BioGRID) [PMID 34079125]; PRDM16 (BioGRID) [PMID 30462309]; PRKN (BioGRID) [PMID 35256949, 35509820]; PSMB2 (IntAct/BioGRID) [PMID 21988832]; PTEN (IntAct) [PMID 34591642]; RIOK1 (BioGRID) [PMID 21081503]; RNF19B (IntAct/BioGRID) [PMID 28514442, 33961781]; RPL31 (BioGRID) [PMID 34079125]; RPS24 (BioGRID) [PMID 34079125]; RPS6 (BioGRID) [PMID 34079125]; STX1A (IntAct/BioGRID) [PMID 32296183]; TRIM67 (BioGRID) [PMID 36215168]; UFL1 (BioGRID) [PMID 32807901]; XRCC6 (BioGRID) [PMID 30585729]; ZBTB44 (BioGRID) [PMID 33961781]; ZNF330 (BioGRID) [PMID 34079125]; ZRANB1 (BioGRID) [PMID 35944360].